Disease: autosomal recessive centronuclear myopathy
Species: Rattus norvegicus
Database: Alliance of Genome Resources disease annotations
Description: A centronuclear myopathy that has material basis in autosomal recessive inheritance.
Identifier: DOID:0111216
Synonyms: AR-CNM; centronuclear myopathy, recessive; myotubular myopathy, autosomal recessive
Parent terms: is a autosomal recessive disease; is a centronuclear myopathy; is a congenital structural myopathy
Child terms with annotated genes: centronuclear myopathy 2 (3); centronuclear myopathy 6 with fiber-type disproportion (1); centronuclear myopathy 5 (1)
Evidence codes: IEA electronic annotation

Associated genes (1):
- Gfer (growth factor, augmenter of liver regeneration): implicated via orthology, IEA based on ERV1 (Sce)

Further genes annotated to more specific terms (5):
- Amph (amphiphysin)
- Bin1 (bridging integrator 1)
- Bin2 (bridging integrator 2)
- Map3k20 (mitogen-activated protein kinase kinase kinase 20)
- Speg (striated muscle enriched protein kinase)
